PE(18:3(9Z,12Z,15Z)/15:0)
Homo sapiens, Harmonizome dataset HMDB Metabolites of Enzymes

Link: http://www.hmdb.ca/metabolites/HMDB09153
Set type: metabolite
Association: protein-metabolite associations by manual literature curation
Measurement: association by literature curation

Genes (42):
- PLSCR3 (phospholipid scramblase 3)
- PEBP4 (phosphatidylethanolamine binding protein 4)
- ATP8A1 (ATPase phospholipid transporting 8A1)
- ATP8B3 (ATPase phospholipid transporting 8B3)
- PLSCR1 (phospholipid scramblase 1)
- PLA2G6 (phospholipase A2 group VI)
- PLD1 (phospholipase D1)
- PLTP (phospholipid transfer protein)
- PLA2G1B (phospholipase A2 group IB)
- PLSCR2 (phospholipid scramblase 2)
- NAPEPLD (N-acyl phosphatidylethanolamine phospholipase D)
- PEMT (phosphatidylethanolamine N-methyltransferase)
- PLD3 (phospholipase D family member 3)
- PLD4 (phospholipase D family member 4)
- ATP8B4 (ATPase phospholipid transporting 8B4 (putative))
- PLA2G4B (phospholipase A2 group IVB)
- PLA2G4A (phospholipase A2 group IVA)
- PLA2G2D (phospholipase A2 group IID)
- PISD (phosphatidylserine decarboxylase)
- PLSCR5 (phospholipid scramblase family member 5)
- ABHD4 (abhydrolase domain containing 4, N-acyl phospholipase B)
- PLSCR4 (phospholipid scramblase 4)
- ATP10A (ATPase phospholipid transporting 10A (putative))
- CEPT1 (choline/ethanolamine phosphotransferase 1)
- ATP8A2 (ATPase phospholipid transporting 8A2)
- ATP8B2 (ATPase phospholipid transporting 8B2)
- PLD2 (phospholipase D2)
- PLA2G2F (phospholipase A2 group IIF)
- ATP8B1 (ATPase phospholipid transporting 8B1)
- PEBP1 (phosphatidylethanolamine binding protein 1)
- PLA2G5 (phospholipase A2 group V)
- PLA2G12B (phospholipase A2 group XIIB)
- ATP11C (ATPase phospholipid transporting 11C (ATP11C blood group))
- ATP11B (ATPase phospholipid transporting 11B (putative))
- ATP9A (ATPase phospholipid transporting 9A)
- SELENOI (selenoprotein I)
- ATP10D (ATPase phospholipid transporting 10D (putative))
- ATP10B (ATPase phospholipid transporting 10B (putative))
- PLA2G10 (phospholipase A2 group X)
- PLA2G3 (phospholipase A2 group III)
- ATP11A (ATPase phospholipid transporting 11A)
- PLA2G2E (phospholipase A2 group IIE)
